Organism: Saccharomyces cerevisiae
Source: YeastEnrichr library GO Biological Process 2018
Set type: genes annotated to a Gene Ontology biological process

Genes (12):
- YTA7 (chromatin segregase YTA7)
- PHO23 (Pho23p)
- RXT2 (Rxt2p)
- GAL11 (Gal11p)
- TUP1 (chromatin-silencing transcriptional regulator TUP1)
- SIP4 (Sip4p)
- SNF5 (Snf5p)
- SAP30 (Sap30p)
- SNF2 (SWI/SNF catalytic subunit SNF2)
- DIG1 (Dig1p)
- DIG2 (Dig2p)
- SDS3 (Sds3p)

Gene set: regulation of invasive growth in response to glucose limitation (GO:2000217)
